Organism: Homo sapiens
Source: Gene Ontology annotations
Aspect: biological process
Evidence codes: IDA direct assay; IEA electronic annotation; TAS traceable author statement

Genes annotated directly (15):
- TRIM62 (tripartite motif containing 62): involved in, IDA PMID:26488816
- AMFR (autocrine motility factor receptor): involved in, IDA (part of non-canonical NF-kappaB signal transduction) PMID:15327770
- WSB1 (WD repeat and SOCS box containing 1): involved in, IEA
- PRKN (parkin RBR E3 ubiquitin protein ligase): involved in, IDA PMID:17097639; TAS PMID:20098416; TAS PMID:23626584
- UBE2S (ubiquitin conjugating enzyme E2 S): involved in, IDA PMID:20061386
- UBE2D4 (ubiquitin conjugating enzyme E2 D4): involved in, IDA PMID:20061386
- TRIM10 (tripartite motif containing 10): involved in, IDA PMID:36972172
- RNF6 (ring finger protein 6): involved in, IDA PMID:19345326
- MARCHF5 (membrane associated ring-CH-type finger 5): involved in, IDA (part of positive regulation of NLRP3 inflammasome complex assembly) PMID:37575012
- RNF185 (ring finger protein 185): involved in, IDA PMID:28273161
- RNF126 (ring finger protein 126): involved in, IDA PMID:36563124
- UBE2T (ubiquitin conjugating enzyme E2 T): involved in, IDA PMID:20061386
- UBR4 (ubiquitin protein ligase E3 component n-recognin 4): involved in, IDA PMID:34893540
- TRIM21 (tripartite motif containing 21): involved in, IDA PMID:26342464
- RBX1 (ring-box 1): involved in, IDA PMID:40307251

GO term: protein K27-linked ubiquitination
A protein ubiquitination process in which a polymer of ubiquitin, formed by linkages between lysine residues at position 27 of the ubiquitin monomers, is added to a protein.
Identifier: GO:0044314
Synonyms: protein K27-linked polyubiquitination
Parent terms: is a protein polyubiquitination
